microRNA set: mir-547
Organism: Rattus norvegicus
Source: miEAA, miRBase Family precursor

microRNAs (1):
- rno-mir-547
